# UBXN2B

Organism: Homo sapiens
Source: miEAA, miRTarBase mature

microRNAs (108):
hsa-miR-4722-5p, hsa-miR-30d-3p, hsa-miR-892c-5p, hsa-let-7f-5p, hsa-miR-3978, hsa-miR-30b-3p, hsa-miR-6133, hsa-miR-34a-5p, hsa-miR-7977, hsa-miR-10b-3p, hsa-miR-6079, hsa-miR-6875-5p, hsa-miR-6834-5p, hsa-miR-3158-3p, hsa-miR-98-3p, hsa-miR-3927-3p, hsa-miR-455-5p, hsa-miR-4666a-3p, hsa-miR-6077, hsa-miR-4657, hsa-miR-449a, hsa-miR-3689c, hsa-miR-3975, hsa-let-7f-1-3p, hsa-miR-6881-3p,
hsa-let-7g-5p, hsa-miR-3714, hsa-miR-7106-5p, hsa-miR-6785-5p, hsa-miR-887-5p, hsa-miR-8055, hsa-miR-16-5p, hsa-miR-6808-5p, hsa-miR-3149, hsa-miR-449b-5p, hsa-miR-6893-5p, hsa-miR-300, hsa-miR-4500, hsa-miR-5100, hsa-miR-3910, hsa-let-7a-5p, hsa-miR-27a-5p, hsa-miR-222-5p, hsa-miR-3942-3p, hsa-miR-30a-3p, hsa-miR-4510, hsa-miR-3126-5p, hsa-miR-4446-3p, hsa-miR-6833-5p, hsa-miR-3920,
hsa-let-7i-5p, hsa-miR-548au-3p, hsa-miR-376a-2-5p, hsa-miR-4768-3p, hsa-miR-6831-5p, hsa-miR-381-3p, hsa-miR-580-3p, hsa-miR-155-5p, hsa-miR-6780a-5p, hsa-miR-6129, hsa-miR-98-5p, hsa-miR-30e-3p, hsa-miR-6074, hsa-miR-940, hsa-miR-628-5p, hsa-let-7b-3p, hsa-miR-7-5p, hsa-miR-6127, hsa-miR-1226-5p, hsa-miR-34c-5p, hsa-let-7d-5p, hsa-let-7b-5p, hsa-miR-675-3p, hsa-miR-124-3p, hsa-miR-6779-5p,
hsa-miR-297, hsa-miR-3190-3p, hsa-miR-30c-1-3p, hsa-miR-149-3p, hsa-miR-6799-5p, hsa-miR-4491, hsa-miR-1273h-5p, hsa-miR-506-5p, hsa-miR-3689a-3p, hsa-miR-4458, hsa-miR-3662, hsa-miR-3689b-3p, hsa-miR-583, hsa-let-7c-5p, hsa-let-7a-3p, hsa-miR-30c-2-3p, hsa-miR-567, hsa-let-7e-5p, hsa-miR-100-5p, hsa-miR-545-5p, hsa-miR-506-3p, hsa-miR-6130, hsa-miR-6734-5p, hsa-miR-890, hsa-miR-6780a-3p,
hsa-miR-5088-5p, hsa-miR-4728-5p, hsa-miR-9500, hsa-miR-190a-3p, hsa-miR-6883-5p, hsa-miR-7111-3p, hsa-miR-6788-5p, hsa-miR-8075
